Organism: Homo sapiens
Source: Enrichr library DGIdb Drug Targets 2024
Set type: protein targets of a drug or compound
Resource: https://dgidb.org/

Genes (9):
ALOX15B VDR HEXB TNF EHMT2 ATP4B IL10 ATP4A ALDH1A1

Gene list: RABEPRAZOLE
